regulation of muscle organ development
Homo sapiens, miEAA, miRPathDB GO Biological process mature

microRNAs (67):
hsa-miR-1-3p, hsa-miR-101-3p, hsa-miR-103a-3p, hsa-miR-124-3p, hsa-miR-125a-5p, hsa-miR-128-3p, hsa-miR-130a-3p, hsa-miR-130b-3p, hsa-miR-140-5p, hsa-miR-141-3p, hsa-miR-144-3p, hsa-miR-145-5p, hsa-miR-15a-5p, hsa-miR-15b-5p, hsa-miR-181a-5p, hsa-miR-182-5p, hsa-miR-183-5p, hsa-miR-18a-5p, hsa-miR-195-5p, hsa-miR-196b-5p, hsa-miR-199a-3p, hsa-miR-199a-5p, hsa-miR-19a-3p, hsa-miR-19b-3p, hsa-miR-200a-3p,
hsa-miR-200b-3p, hsa-miR-200c-3p, hsa-miR-203a-3p, hsa-miR-204-5p, hsa-miR-205-5p, hsa-miR-206, hsa-miR-21-5p, hsa-miR-214-3p, hsa-miR-22-3p, hsa-miR-26a-5p, hsa-miR-27a-3p, hsa-miR-27b-3p, hsa-miR-296-5p, hsa-miR-29a-3p, hsa-miR-29b-3p, hsa-miR-301a-5p, hsa-miR-301b-3p, hsa-miR-331-3p, hsa-miR-339-3p, hsa-miR-33a-5p, hsa-miR-33b-5p, hsa-miR-34a-3p, hsa-miR-34a-5p, hsa-miR-34c-5p, hsa-miR-376c-3p,
hsa-miR-424-5p, hsa-miR-429, hsa-miR-448, hsa-miR-449a, hsa-miR-451a, hsa-miR-497-5p, hsa-miR-503-5p, hsa-miR-519c-3p, hsa-miR-574-3p, hsa-miR-582-5p, hsa-miR-590-5p, hsa-miR-607, hsa-miR-630, hsa-miR-744-5p, hsa-miR-9-3p, hsa-miR-9-5p, hsa-miR-96-5p
